Acsl3
Mus musculus, miEAA, NPInter mature

microRNAs (13):
mmu-miR-1199-5p, mmu-miR-16-1-3p, mmu-miR-194-5p, mmu-miR-1946a, mmu-miR-19a-3p, mmu-miR-19b-3p, mmu-miR-202-3p, mmu-miR-26a-5p, mmu-miR-26b-3p, mmu-miR-384-3p, mmu-miR-496a-3p, mmu-miR-684, mmu-miR-99b-3p
